positive regulation of hormone biosynthetic process
Bos taurus, Gene Ontology annotations

Any process that activates or increases the frequency, rate or extent of the chemical reactions and pathways resulting in the formation of hormones.

Identifier: GO:0046886
Synonyms: positive regulation of hormone anabolism; positive regulation of hormone biosynthesis; positive regulation of hormone formation; positive regulation of hormone synthesis; up regulation of hormone biosynthetic process; up-regulation of hormone biosynthetic process
Parent terms: is a positive regulation of biosynthetic process; is a positive regulation of hormone metabolic process; is a regulation of hormone biosynthetic process
Regulates: positively regulates hormone biosynthetic process
Child terms with annotated genes: positive regulation of steroid hormone biosynthetic process (2); positive regulation of progesterone biosynthetic process (2)
Aspect: biological process
Evidence codes: IEA electronic annotation; ISS sequence or structural similarity

Genes annotated directly (2):
- HIF1A (hypoxia inducible factor 1 subunit alpha): involved in, IEA
- EGR1 (early growth response 1): involved in, ISS

Further genes annotated to more specific terms (4):
- BMP6 (bone morphogenetic protein 6)
- CSN1S1 (casein alpha s1)
- LOC100126230 (JY-1)
- WNT4 (Wnt family member 4)
